# ZNF326 (zinc finger protein 326)

Organism: Homo sapiens
Source: ChEA3, GTEx co-expression library
Content: the 300 genes whose expression follows the factor's most closely across GTEx samples

Co-expressed genes (300):
DYNC1LI2, ZNF664, PKP4, BCAS1, PAQR6, PAIP2B, SHTN1, TP53INP2, ERMN, MOBP, MAP7, TMTC4, MRPS31P5, TBC1D12, NKAIN2, FMNL2, LINC03122, ARHGAP12, CLDND1, NIPA1, GMFB, NKX6-2, SEPTIN8, ANKRD40, LINC01630,
MBP, CNTNAP4, IKZF5, TRIM41, LHPP, SLC44A1, FAM221A, SLCO1A2, LPAR1, ST18, LMCD1-AS1, DLG1, NKX2-2, ZNF536, NIFK-AS1, SLAIN1, LINC01445, FGF1, GAL3ST1, YTHDC1, TRAK2, S100B, MOB3B, POGK, FRS2,
SYNJ2, FA2H, FGFR2, MTURN, LINC00609, RUFY2, ZNF24, UGT8, PAQR8, PLEKHB1, ANLN, C22orf46P, ZNF708, MVB12B, NUDCD2, SEPTIN4, MYO6, TMEM144, PACS2, MTMR10, MAG, ASPA, SLC5A11, HAPLN2, FEZ1,
MOG, UFM1, CTNNA3, TRIM2, DIP2B, CNP, LINC01877, PAAF1, HIPK2, ERBIN, PRRG1, CENPB, RAPGEF5, BDNF-AS, MARCKSL1, FMR1, ZEB2, SPAG9, GPR62, KIF5B, LINC01978, KLHL32, LINC00320, ENOPH1, CNTN2,
PSG8-AS1, MAP4K5, CHADL, FNTA, WNK1, SOX8, TBC1D9B, DOCK1, TMEM278, MAP6D1, NIPAL3, ZFYVE16, RFTN2, HMGB1, DDHD2, SECISBP2L, BACE1, KCNK10, PEX5L, HOXD1, HCG23, ARHGAP21, MAP4K4, ZNF621, SPOCK3,
PMP2, CPB2-AS1, RTKN, PRPF39, TULP4, CDK19, ITPRID2, IGIP, DTX4, FAHD2CP, PLP1, FBXW4, PDE8A, ANKIB1, LACC1, CCP110, CNDP1, OLIG1, SNORC, GPR37, QKI, CLIP2, GJC2, ABCA2, CARNS1,
STXBP3, TJAP1, LINC01608, SPAG16, PRR18, SAP18, LINC01549, PTP4A2, KIF6, ELOVL7, TMEM235, LLGL1, RPL37, AGPAT4, HTRA2, SGK3, STMN4, UPF3A, FAR1, SNX24, ZNF529, CADM4, ADARB2, DBNDD2, UBL3,
C10orf90, QDPR, PTPRD, RAC1, SFSWAP, CAPZB, TMTC2, DENND11, ZNF721, NTM-AS1, ABCG2, PIP4K2A, MAP4, CCNT2, RUFY3, LANCL1, RAB11FIP4, MTCL3, TMEM151A, PACC1, TMEM128, AMER2, ANGEL2, ANKRD65, LINC00323,
DPYSL5, NEMF, AFDN-DT, ODR4, LINC02473, MTUS1, RBM11, PHACTR3, FRA10AC1, GOLGA7, COBL, FGD5-AS1, PLLP, ENO4, BAZ2B, LINC00639, PAQR4, TTYH2, DDR1, STAMBP, SEC62, CMTM5, ENPP6, CLCN3, CTTNBP2,
TMC7, RALGAPA1, ASPHD1, OLIG2, LINC02226, LRRC63, C12orf76, ARHGEF37, JUN-DT, KIF13B, KLK6, ATG4C, GPM6B, RNF103, KIDINS220, SYT9, SH3TC2, CDK18, STOX2, MYRF, RBM25, FARS2, MARCHF6, PTPN11, PLA2G12A,
ZFP14, AIF1L, TARDBP, ABHD17B, LINC01315, THOC5, FUT8, APLP1, TNKS, HNRNPH3, ADARB2-AS1, LIN7C, DICER1, TTI2, USP46, PLPP2, OR9A2, PRPF38B, SH3GL3, SIRT2, ROM1, ZNF706, NACAD, SVIP, ZKSCAN1,
CLN8, NOP10, DSCAML1, RAB1B, FAM199X, LMBRD1, GDF1, GNG5, WDR45B, C18orf32, SEPTIN2, TPD52, ERBB3, HERC2P9, LDLRAD3, DCAF16, ZNF260, SEC14L5, TPRN, LINC00667, NKIRAS2, ZCCHC24, ZDHHC9, FSD1L, PALS1
